Organism: Homo sapiens
Source: Harmonizome dataset Reactome Pathways 2014
Set type: pathway

Genes (1202):
ATF2, AGO2, HLA-DQA1, KIF3C, FGF7, KIT, POLR1C, IGLV3-16, IGLV11-55, PHLPP2, MAPKAP1, EIF4A3, NUP188, PIK3CD, GAB1, PIK3CA, AP1G1, PPP2R5D, CDC42, MAP2K6, DEFB124, TNFRSF14, ELK1, MAPK13, KLRC2,
S100A12, HLA-DQA2, APP, LGMN, CDC27, CDC34, CSK, TRIM56, LRR1, TRIM22, PPP2R1B, SIPA1, CTSL, RANBP2, EREG, DTX4, MLST8, RNASEL, UBE3B, NUP50, DEFB136, IL18, TPP2, IFI16, TRAF6,
ANAPC5, ASB7, TYK2, DEFB110, CYLD, PRSS2, CIITA, TRIM17, CDKN1B, LILRB1, RPS6KA5, RAP1GAP2, NCKIPSD, UBA6, TRIM11, YWHAB, MYO10, IRF2, C1QA, MS4A2, VCAM1, IFIH1, IRF8, CANX, CD74,
SUGT1, PAK1, OASL, STAT3, STAT1, ULBP3, ELOC, PSMD13, EIF4E2, POLR2H, IFNG, DCTN1, NEDD4L, ARPC1A, TNIP2, UBOX5, UBE2O, ECSIT, CD226, UBE2H, ASB2, SKP1, PSME1, UBE3C, CD3D,
HLA-DQB2, CD8A, NLRC5, CTSH, CRKL, CHUK, KIF20A, HSP90AB1, FGF23, KLC4, AP2M1, CD3E, ITCH, HLA-DRB5, GBP4, PPP3CA, PROS1, NLRP4, CTSK, IGLV1-36, IRF4, ADCY1, BLK, NCAM1, RASGRP4,
LBP, IGHM, CUL1, CREBBP, RBSN, NUP107, POLR3F, DEFB115, CUL2, ASB13, FGFR1, DEFB134, CR1, CTSA, PTEN, ARPC2, FGF19, DTX3L, HLA-DOA, TRIM26, FBXO4, DEFB125, LCP2, HSP90B1, C8A,
DEFB113, ENAH, TICAM1, KIF4A, KPNA7, TRIM63, SEC61A1, DYNC1I2, LCK, HUWE1, IRS1, FGF10, FBXO2, TLR3, RACGAP1, TAPBP, MAP2K7, IRF3, IGLV3-27, IRF9, TRIB3, STAT5B, IRF7, PDIA3, NEDD4,
ARIH2, LY86, HLA-A, PPP2R5C, DEFB117, CLTC, SEC24C, IFNA8, IGLV3-12, MAP3K7, CBLB, SPSB1, NOD1, MASP1, RILP, PCBP2, PTPN6, REL, MAPK10, KLB, CYBA, IGLC1, RAPGEF3, FBXO44, KLHL9,
ULBP1, PIK3AP1, IRAK2, TRIM21, NCR2, DEFB133, NUP58, UBE2S, ICAM3, ABL1, LYN, DEFB135, CSF2, PRKN, IGLV4-3, RNF182, AIM2, MAPK3, CAPZA1, MID1, NUP93, CD79B, NCF2, HLA-DOB, NUP85,
PIAS1, IFNA6, MYD88, TREM2, PLD1, BTC, IL2RB, MAPK14, ITGAL, C2, TRIM34, TRIM2, ANAPC1, SPSB2, IGLV5-37, MT2A, ANAPC13, MAPKAPK3, MAP2K3, ARPC4, IGLV7-43, MYO5A, JAK3, VAV1, PSMB8,
RNF34, ADCY9, DEFB126, VASP, KIF5C, INPP5D, TRIM37, TNFAIP3, SEC23A, PDGFRA, UBE2M, IFNA14, FOS, PRL, XRCC5, PPP3CB, JAML, DHX58, HLA-DMA, AGO1, PAG1, ASB17, UBA3, HSP90AA1, HLA-DPA1,
CBL, ATG5, RCHY1, ASB6, SARM1, HLA-E, ITGAM, PDE1C, TRIM9, ACTR3, IGLV5-45, SEH1L, CTLA4, RBCK1, TICAM2, STING1, BST2, RNF138, ADCY4, HLA-B, PRKACG, NRG1, TSC2, MASP2, TLR6,
FBXW7, PHLPP1, AP1M2, ADCY8, ASB12, SIGLEC16, RIPK2, KIR3DL1, IFNA17, TRBV12-3, CD34, CALM1, CASP4, C8B, CD247, FGF2, RAC1, PSMD14, DHX36, NLRP1, PJA2, IRF5, MAP2K2, FGR, PLD4,
DEFB118, LILRB3, DEFB106A, CYBB, IFI30, PSMC4, DEFB104A, CD19, UBC, CCR6, DDOST, CD14, CASP1, S100B, FBXO3, PPP2R1A, CAMK2B, TXNIP, PSME3, UBE2J2, ASB5, POLR2L, PIK3R3, ACTR1A, STUB1,
ITGA4, P2RX7, ITPR1, PSMA1, PRKCE, JAK2, ATF1, DEFB130A, KL, PSMD11, KLC2, UBA7, WWP1, PIK3R1, HLA-DPB1, RAE1, RNF25, NUP37, IKBKB, PIN1, CUL3, TEC, DEFB127, CAMK2G, DEFA3,
UBE2F, IL1RAP, EGR1, ASB8, DEFB114, CDK1, CD200R1, ICOSLG, RNF125, POLR3C, UBE2N, SELL, SMURF1, ADCY7, PTPN1, STAT2, PLCG1, UBE2L6, IGLV8-61, PIK3CB, IGLC7, IGLV7-46, ADCY5, MKRN1, SIRPB1,
UBE2W, CTSC, PPP2R5E, IL5, CFHR3, FBXO6, IL2RA, HLA-G, C3, C4BPB, UBE2R2, GHR, HECTD3, TRIM29, VAV3, PRKCD, IRAK1, DEFB129, RIPK3, TANK, PSMA2, ARF1, CTSS, FGF3, GRB2,
HCST, MYH9, TAB3, FGF6, IGLC3, NLRC4, DCTN5, DYNLL2, EIF4E3, GH1, PSMC6, ART1, WASF2, KIF2C, BCL2L1, GBP3, CAMK4, ADCY2, IL7R, IFNGR1, IGHV7-81, FBXW8, CISH, IL6ST, LRRC41,
BIRC3, DNM3, CRCP, KIF15, GRAP2, IGHG3, DEFB128, TAP2, EIF4E, CTSE, KPNA4, IFIT2, PIK3C3, NUP98, ITPR2, PSMD2, EVL, PSMB11, CDC16, TNRC6B, LNPEP, MGRN1, PSME4, AP2S1, PSMC5,
SRMS, SKP2, IL6R, RICTOR, ISG15, NFKB1, IGHG1, ERBB2, GAN, ADAR, FRS2, CARD9, USP41P, WASF1, DEFA1, PSMB6, VAV2, CFB, PPP2R5A, IKBKE, IL7, TNRC6C, NUP155, PSMD1, IRS2,
GBP2, IGLV1-44, UBE2J1, CUL5, BRK1, PELI3, DEFB4A, ARPC5, ICAM1, LAT2, DEFB105A, IGHG4, PTPN2, PIK3R4, CAMK2A, TRIM31, UBA1, DYNC1LI2, CTSF, PSMB10, AKT2, CTSB, IFIT3, IGLC2, CDH1,
MIR26A2, KIF23, CENPE, FGFR2, ANAPC11, NUP54, UBE2V1, ACTG1, C1QC, WIPF2, DUSP4, TAX1BP1, PRSS3, CGAS, PSMD4, TRIM25, UBE2G1, UNC93B1, MIR26A1, PTK2B, C1S, DCTN4, AP2A2, FGF16, MALT1,
DEFB131A, WASL, TRIM10, ANAPC10, RNF144B, SEC13, DOCK1, PSTPIP1, NCF4, CALR, TLR5, AP2A1, OAS3, MAP2K4, MAPK1, PSMB1, C4B, TLR2, CD28, TKFC, PRKCB, SYK, KIR3DL2, DYNC2LI1, PRKCSH,
MEF2C, YES1, KIR2DL2, KLHL13, IL6, ERBB4, ASB1, BCL10, HBEGF, NLRP3, CTSD, SIKE1, RNF135, NCK1, LILRA1, PRKCQ, CTSV, CD79A, NRG3, PSMD9, MAP3K3, RPS6KB2, AP1S3, RBX1, PSMC2,
IGLV1-40, SMURF2, KLRD1, RAF1, AKT1S1, PSMB4, DAPP1, PRKACA, IFI27, DNM2, SH2B1, KPNB1, KLRK1, DEFA5, IGLV3-25, DDX41, UBE2K, MICB, NUP42, RNF220, IGLC6, TIRAP, B2M, NLRX1, FBXW11,
MAPK8, HRAS, TYROBP, UBA52, TRAC, IP6K2, UBE2B, CD46, MAP3K1, IGHG2, SEC24A, HCK, NRAS, MRC2, AGER, LRSAM1, IGKV4-1, SP100, ARIH1, KIF4B, KLHL20, PRKACB, DEFB119, CFH, CNPY3,
UBE2U, PDGFB, GSK3B, KLC3, SOCS3, CD36, KLHL21, TXN, ERAP1, FGF8, AGO4, TLR8, ISG20, RPS6KA1, KIF11, KIF2B, FGF20, NFKBIE, TRIM68, ASB14, PTK2, NFKBIB, AGO3, IL2, SUMO1,
KLC1, TLR7, C4A, VHL, PLA2G6, TLR4, FCGR2B, NUP133, ASB3, CD8B, SAR1B, PSMB3, CTSO, IGKC, KRAS, STAT6, TBK1, FCGR1BP, XAF1, DHX9, UBE2D1, CDC26, HLA-C, DUSP3, IGLV2-23,
PRLR, MX2, OAS2, LAT, ZAP70, SIGIRR, BIRC2, PSMA8, SH3KBP1, ABI1, PELI1, STAT5A, CD86, SPTBN2, IFNAR2, NR4A1, PRKAR2A, CARD11, OAS1, MEF2A, IFITM2, ASB11, PSMF1, PLPP5, FGF1,
UBE2E2, ICOS, IGHD, ERAP2, NCKAP1, KIF5A, SOCS1, CAMK2D, TRAT1, KIR2DL1, CLEC5A, NFKB2, ASB15, SEC61G, WIPF3, DCTN6, MAPK11, LILRB2, IFNA21, THEM4, PLD3, IFNA16, C4BPA, CD207, CSH1,
BTK, IGKV1-5, CD96, PLD2, PSME2, C5, RIPK1, SRC, VTN, RAP1GAP, MAP2K1, KPNA5, CD44, IGLV4-69, TNRC6A, MOV10, FCN3, HLA-DRB1, MADCAM1, TRAF3, GBP7, CD300E, KLRC1, SAMHD1, FGF22,
DEFB108B, DYNLL1, RNF111, IL1R1, UBE3A, ACTB, KIF3B, EIF4G3, RAP1A, IL2RG, KIFAP3, MYO9B, FBXO17, TRIM14, PPP2CB, UBE2D4, NFATC1, RAET1E, TRIP12, ZBP1, IFNB1, PYCARD, GBP1, PSMA5, USP18,
CSF2RB, PDE1B, CD160, TRIM46, BCL2, IRAK3, IKBKG, EP300, DEFB107A, FZR1, PANX1, DET1, WSB1, HLA-DRB3, DEFA6, FCN1, AP2B1, ITK, ASB9, KIF3A, DYNC1I1, PJA1, RASGRP1, ASB16, PSMD5,
EIF4G2, UBE2Z, CD200, BLNK, PPP2CA, TOLLIP, PPP2R5B, NFATC3, POLR3H, PDCD1LG2, ICAM4, LRRFIP1, CYFIP2, TAP1, IFI6, PIK3R2, IFIT1, RNF6, RPS6KA3, IFNA10, UBE2Q2, BAIAP2, EGF, PSMB7, C6,
IFNGR2, PSMB9, TRIM38, IRF6, PSMD7, PSMD12, CCR2, ASB10, ANAPC7, CDC20, MX1, TAB1, UBR1, PAK2, C8G, PSMB5, MAPK12, UBB, IFNA1, UBE2D3, POLR2K, RNF123, NUP43, IFITM3, FGFR4,
PSMC1, NUP62, TRPC1, ITPR3, JUN, KIR2DS2, RNF4, IFNAR1, IGHE, UBR4, MAVS, FADD, MRE11, DEFA4, IFNA4, ABI2, IGLV3-22, ITGAV, CASP9, KIR2DS4, RNF41, ORAI1, ATG12, NRG4, DEFB112,
YWHAZ, PRKG1, IL1RN, DEFB1, MEFV, KIF2A, PRKAR1B, CRK, IRAK4, DEFB116, PRKDC, ASB4, PTPRC, TRIM36, ITGB7, GAB2, NUP35, DYNC1H1, IL3RA, ADCY6, CD59, FCGR2A, CD180, CD3G, ANAPC4,
DCTN2, ELOB, LGALS3, HLA-DMB, UBE2C, FCGR3A, PML, FOXO1, INPPL1, TXK, NFKBIA, ARPC3, PSMD8, PSMC3, IL1A, AKT1, PVR, RAB7A, UBA5, SEC24D, TLR10, NCF1, KIR2DL4, IRF1, ITGB5,
SEC61A2, LIMK1, KIF26A, PRKCA, UBE2Q1, TREX1, RPS6KA2, CFD, MAPKAPK2, RELA, SHC1, KLRG1, PLPP4, DZIP3, MAPK9, OTUD5, KIF22, FGF4, HLA-F, UBE2E1, TRAF2, UBE2V2, TRIM3, RAP1B, ERBB3,
TLR9, HGF, FLNB, NPEPPS, DEFB121, UBE2D2, ANAPC2, CRP, IGLV2-33, PSMD6, HLA-DRA, AAAS, SAA1, FYB1, AP1S2, FGF18, RIGI, PDE1A, DNM1, EIF4A2, TAB2, C1R, AP1B1, BAD, UBE2E3,
CXADR, NUP153, IGLV2-11, AP1M1, KEAP1, UBE2L3, SEC24B, PSMA3, NUP214, RAPGEF4, DCAF1, ADAM17, LILRB4, SIGLEC14, HERC5, ATG7, SOCS2, FCN2, CD300LB, ASB18, KIF18A, TREM1, PRKAR1A, HLA-DRB4, NECTIN2,
MBL2, NUP88, PDGFA, AKT3, IGLV2-18, POLR3G, FCER1G, GH2, POLR3B, KPNA2, POLR3K, MAP3K8, PSMA4, BTLA, MDM2, DYNC2H1, IFI35, NUP205, PSMA6, NFATC2, JAK1, C1QB, FCER1A, CD55, FYN,
DUSP7, PRKAR2B, UBR2, ACTR1B, RASGRP2, IL1B, CDKN1A, FCGR1A, ICAM2, LILRB5, KPNA1, GLYCAM1, GBP6, MICA, LY96, SOS1, FGF5, CFI, NUP210, ZBTB16, ELMO1, PTPN11, CUL7, TRIM8, ITGB1,
UBE4A, PSMB2, C7, GZMM, KPNA3, CASP10, SQSTM1, KIR3DS1, KIR2DS5, HLA-DQB1, DEFB132, CSF2RA, RAPGEF1, GSK3A, GBP5, CASP8, PPM1B, DEFB123, CFL1, EIF4A1, POLR3A, IFNA2, RNF19B, CD40LG, PSMD3,
KIR2DS1, TLR1, RASGRP3, IFNA7, BLMH, CASP2, TRIM6, EGFR, CREB1, PELI2, PSMA7, XRCC6, TRIM62, GRK2, CTNNB1, OSBPL1A, TRIM32, PDCD1, NUP160, IGLV4-60, CD81, MAPK7, EIF4G1, PTAFR, FOXO3,
HMGB1, WASF3, FGF9, FGFR3, NRG2, KITLG, SIGLEC15, SPSB4, KIF5B, PLCG2, TRIM35, PRKCG, EIF2AK2, ITGB2, TRIM45, MYH2, IL3, WAS, FOXO4, FBXO27, ELMO2, DEFB103A, CRTAM, BTRC, MRC1,
CLTA, MAP3K14, POLR3E, TRIM5, IGLV10-54, IL1R2, UBE2A, TRBC1, C9, SEC61B, TRIM48, AP1S1, PSMD10, MYO1C, CD40, TPR, STIM1, POM121, FGF17, PDPK1, NOD2, CAPZA2, RPS27A, SEC31A, RSAD2,
HSPA5, POLR2F, CD4, POLR3GL, IL5RA, IFITM1, DUSP6, POLR3D, MTOR, PDGFRB, HERC2, CDC23, POLR1D, DCTN3, WIPF1, POLR2E, ADCY3, CD274, IFNA5, EEA1, CD80, KIR2DL3, PPP3R1, UBE2G2, SH3GL2,
PAK3, ACTR2

Gene list: Immune System
Link: http://www.reactome.org/PathwayBrowser/#/R-HSA-168256
